thymus cortex atrophy
Mus musculus, Mouse Genome Informatics, Mammalian Phenotype annotations of single-gene genotypes

acquired diminution of the outer part of a thymus lobule that surrounds the medulla and is composed of closely packed lymphocytes, associated with wasting as from death and reabsorption of cells, diminished cellular proliferation, decreased cellular volume, pressure, ischemia, malnutrition, reduced function or malfunction, or hormonal changes

Identifier: MP:0013585
Synonyms: atrophic thymic cortex; atrophic thymus cortex; thymic cortex atrophy
Parent terms: is a abnormal thymus cortex morphology; is a thymus atrophy

Genes whose perturbation gives this phenotype (7):
- Cdk6 (cyclin dependent kinase 6): Cdk6<tm1Bbd>/Cdk6<tm1Bbd> PMID:15315761
- Dnajc11 (DnaJ heat shock protein family (Hsp40) member C11): Dnajc11<spc>/Dnajc11<spc> PMID:25111180
- Fas (Fas cell surface death receptor): Fas<lpr>/Fas<lpr>
- Gnas (GNAS complex locus): Gnas<tm1Lsw>/Gnas<+> PMID:9671744
- Hr (Hr, lysine demethylase and nuclear receptor corepressor): Hr<USP>/Hr<USP> PMID:7640630
- Socs1 (suppressor of cytokine signaling 1): Socs1<tm1Wehi>/Socs1<tm1Wehi> PMID:10490099
- Spta1 (spectrin alpha, erythrocytic 1): nmf4/nmf4
